# M2 macrophage, Brain, Non-small Cell Lung Cancer

Organism: Homo sapiens
Source: CellMarker 2.0
Tissue: Brain
Condition: Non-small Cell Lung Cancer

Marker genes (1):
- ARG1 (arginase 1): experiment (PMID 31282941)

Cell Ontology: CL:0000890
Papers: Suppressed immune microenvironment and repertoire in brain metastases from patients with resected non-small-cell lung cancer. Annals of oncology : official journal of the European Society for Medical 2019 (PMID 31282941)
